Organism: Rattus norvegicus
Source: miEAA, GO Annotations indirect mature

microRNAs (14):
- rno-miR-192-5p
- rno-miR-125a-5p
- rno-miR-9a-5p
- rno-miR-200a-3p
- rno-miR-29c-3p
- rno-miR-455-5p
- rno-miR-29b-3p
- rno-miR-140-5p
- rno-miR-34a-5p
- rno-miR-29a-3p
- rno-miR-30a-5p
- rno-miR-138-5p
- rno-miR-93-5p
- rno-miR-125a-3p

microRNA set: cholesterol homeostasis (GO:0042632)
